negative regulation of transcription by RNA polymerase II
Bos taurus, Gene Ontology annotations

Any process that stops, prevents, or reduces the frequency, rate or extent of transcription mediated by RNA polymerase II.

Identifier: GO:0000122
Synonyms: down regulation of transcription from RNA polymerase II promoter; down-regulation of transcription from RNA polymerase II promoter; downregulation of transcription from RNA polymerase II promoter; inhibition of transcription from RNA polymerase II promoter; negative regulation of transcription from Pol II promoter; negative regulation of transcription from RNA polymerase II promoter
Parent terms: is a regulation of transcription by RNA polymerase II; is a negative regulation of DNA-templated transcription
Regulates: negatively regulates transcription by RNA polymerase II
Child terms with annotated genes: negative regulation of transcription initiation by RNA polymerase II (4); negative regulation of termination of RNA polymerase II transcription (2); negative regulation of snRNA transcription by RNA polymerase II (1)
Aspect: biological process
Evidence codes: IBA biological aspect of ancestor; IEA electronic annotation; ISS sequence or structural similarity

Genes annotated directly (12):
- HES1 (hes family bHLH transcription factor 1): involved in, IEA; ISS; IBA
- CEBPB (CCAAT enhancer binding protein beta): involved in, ISS PMID:15308669
- KANK2 (KN motif and ankyrin repeat domains 2): involved in, ISS; IBA; IEA
- TFAP2A (transcription factor AP-2 alpha): involved in, ISS (has input UniProtKB:P01106); ISS
- FLCN (folliculin): involved in, ISS; IBA; IEA
- LOXL2 (lysyl oxidase like 2): involved in, IEA; ISS
- NFE2L1 (NFE2 like bZIP transcription factor 1): involved in, ISS PMID:15308669
- DNAJB1 (DnaJ heat shock protein family (Hsp40) member B1): involved in, ISS; IBA; IEA
- AURKB (aurora kinase B): involved in, IEA; ISS
- BCL6 (BCL6 transcription repressor): involved in, ISS; IBA; ISS PMID:10490661
- UXT (ubiquitously expressed prefoldin like chaperone): involved in, IEA; ISS
- URI1 (URI1 prefoldin like chaperone): involved in, IBA; IEA; ISS

Genes annotated directly: involved in, IEA (331):
A0AAA9S636, AEBP1, AEBP2, AMOT, APBB2, AR, ARID5B, ARX, ASCL1, ASCL2, ASCL3, ASCL4, ASCL5, ATN1, BACH1, BCL11A, BHLHE41, BMP6, CBX6, CC2D1B, CDC73, CDKN2A, CDX2, CEBPG, CGGBP1,
CHD3, CHD5, CHD8, CITED2, CNBP, CNOT1, CNOT2, CPEB3, CREB3L1, CREBBP, CRY1, CRY2, CTNNBIP1, CTR9, CUX2, DACH1, DACT1, DCAF1, DDX20, DDX5, DEAF1, DKK1, DMBX1, DNAJA3, DNMT3A,
DNMT3B, DR1, DRAP1, E2F1, E2F6, E4F1, EDN1, EDNRB, EFNA1, ELANE, ELK3, ELK4, EN1, EP300, EPO, ERF, ESR1, ESR2, ETV3, ETV5, FERD3L, FEZF1, FNIP1, FNIP2, FOXC1,
FOXC2, FOXH1, FOXJ1, FOXK1, FOXM1, FOXO3, FOXP1, FOXP2, FOXP3, FOXP4, FOXQ1, FOXR1, FRK, FST, FZD6, GADD45A, GATAD2B, GFI1B, GLI3, GLIS1, GPS2, GTF2IRD1, GZF1, HAND1, HCLS1,
HDAC1, HDAC10, HDAC2, HDAC3, HDAC4, HDAC5, HDAC7, HDAC9, HES6, HESX1, HEY2, HHEX, HIC1, HINFP, HIPK2, HIVEP1, HJV, HMGB2, HMX1, HOXA2, HOXB13, HOXB8, HOXD9, ID1, IL4,
IRF8, IRX3, JDP2, JUN, JUND, KAT2A, KAT2B, KAT5, KDM1A, KDM2A, KLF16, KLF2, KLF3, KLF4, KLF8, LARP7, LEF1, LEP, LOC100296121, LOC112442214, LOC132342110, LYAR, MACROH2A1, MAD2L2, MAFK,
MAP3K10, MAZ, MBIP, MDM2, MECP2, MED13, MITF, MLX, MLXIPL, MMP12, MNT, MOSPD1, MSC, MTDH, MXD1, MYB, MYC, MYOZ2, MYPOP, MYT1L, NACC2, NANOG, NCOR1, NCOR2, NEDD4,
NEUROG3, NFATC3, NFIC, NFIL3, NFIX, NIPBL, NKAP, NKX3-1, NKX3-2, NKX6-2, NKX6-3, NOC2L, NOG, NOP53, NOTCH1, NOTCH4, NR2C1, NR3C1, NR4A3, OTUD7B, PARP9, PAX4, PCGF6, PHF6, PIAS1,
POLE3, POU4F1, POU6F1, PPARD, PRDM1, PRDM12, PRDM16, PRDM2, PRDM5, PRDM6, PROX1, PROX2, PSMD10, PTCH1, PTPRC, PURB, RALY, RANBP2, RBPJ, RELA, RESTB, RIF1, RIPPLY3, RNF2, RPL23,
RREB1, RXRA, SALL1, SAMD7, SAP30, SCRT1, SDCBP, SDR16C5, SEMA4D, SFPQ, SHOX2, SIRT1, SIRT2, SIRT6, SLA2, SMAD3, SMAD5, SMAD7, SNAI1, SNAI2, SNAI3, SOX1, SP5, SPDEF, SRC,
SREBF2, SUFU, SUPT4H1, SUZ12, TADA3, TAF3, TAF7, TBX15, TBX2, TBX20, TBX21, TBX22, TBX3, TCF23, TCFL5, TFAP2C, TFEC, TGIF1, THAP11, TLE5, TNFRSF6B, TNFSF11, TPR, TRAF6, TRIB3,
TRIM27, TRPS1, TRPV1, TSC22D4, TWIST1, VAX1, VAX2, VSX2, WFS1, WWC1, WWC2, WWP2, YAP1, YWHAZ, YY1, ZBED2, ZBTB1, ZBTB21, ZBTB4, ZBTB42, ZBTB46, ZBTB5, ZBTB8A, ZC3H11A, ZC3H12A,
ZC3H8, ZEB1, ZEB2, ZFHX3, ZFP36, ZHX2, ZKSCAN7, ZMYM5, ZMYND8, ZNF148, ZNF154, ZNF174, ZNF175, ZNF189, ZNF205, ZNF217, ZNF226, ZNF263, ZNF281, ZNF304, ZNF329, ZNF354C, ZNF389, ZNF512B, ZNF605,
ZNF608, ZNF652, ZNF70, ZNF750, ZNF76, ZNF892

Genes annotated directly: involved in, IBA (97):
NR2F2, ZNF829, SOX12, A0A3Q1N5M8, HES4, MTA3, MAGED4B, PER1, SOX15, A0A3Q1LQF9, LOC520372, LOC508820, ZBTB10, ZBTB6, ZBTB17, LOC617695, LOC101906569, MIER2, LOC112445610, LOC509805, LOC531775, RARA, LOC112445144, MAGEF1, BRMS1,
LOC509870, MTA1, OSR2, SOX14, ZBTB2, TGIF2, ZNF268, VDR, SOX8, MAEL, NR2E1, ZBTB34, PPARG, MYNN, NR1D1, MIER3, RIPPLY1, G3N223, LOC112445095, ZGPAT, GATA4, LOC112441479, LOC112445803, NR1H2, NR1I3,
LDB2, MAGED1, MAGEB4, SOX10, SKIL, IRX5, DDIT3, SIN3B, LOC781679, GATA3, DNAJB4, LIN37, HELT, LOC788328, ZNF134, NR1D2, NR0B2, GATA2, SOX11, THRB, PER2, IRX6, MKX, ZBTB12, ZBTB26,
PCGF1, BRMS1L, MAGEL2, LOC532174, ZBTB37, CABIN1, ZBTB39, LOC789863, GATA5, MAGEB1, LMCD1, LOC618701, ZBTB24, SOX21, LOC508073, ZNF711, PHF12, ATXN1L, LOC112445612, ZNF688, BCORL1, HES2

Genes annotated directly: involved in, IBA; IEA (30):
- BHLHE40 (basic helix-loop-helix family member e40)
- BMI1 (BMI1 proto-oncogene, polycomb ring finger)
- C7H19orf67 (chromosome 7 C19orf67 homolog)
- CBX2 (chromobox 2)
- CBX4 (chromobox 4)
- CBX7 (chromobox 7)
- GATA1 (GATA binding protein 1)
- GATA6 (GATA binding protein 6)
- GLIS2 (GLIS family zinc finger 2)
- IRX1 (iroquois homeobox 1)
- IRX2 (iroquois homeobox 2)
- KCNIP3 (potassium voltage-gated channel interacting protein 3)
- MBD2 (methyl-CpG binding domain protein 2)
- NR0B1 (nuclear receptor subfamily 0 group B member 1)
- NR1H3 (nuclear receptor subfamily 1 group H member 3)
- NR1H4 (nuclear receptor subfamily 1 group H member 4)
- NR2F1 (nuclear receptor subfamily 2 group F member 1)
- NR2F6 (nuclear receptor subfamily 2 group F member 6)
- NRIP1 (nuclear receptor interacting protein 1)
- OSR1 (odd-skipped related transcription factor 1)
- PCGF2 (polycomb group ring finger 2)
- SIN3A (SIN3 transcription regulator family member A)
- SKOR2 (SKI family transcriptional corepressor 2)
- SOX9 (SRY-box transcription factor 9)
- SUDS3 (SDS3 homolog, SIN3A corepressor complex component)
- ZBTB14 (zinc finger and BTB domain containing 14)
- ZBTB32 (zinc finger and BTB domain containing 32)
- ZFPM1 (zinc finger protein, FOG family member 1)
- ZFPM2 (zinc finger protein, FOG family member 2)
- ZNF366 (zinc finger protein 366)

Genes annotated directly: involved in, IEA; IBA (11):
- EED (embryonic ectoderm development)
- GATAD2A (GATA zinc finger domain containing 2A)
- HEXIM1 (HEXIM P-TEFb complex subunit 1)
- HEXIM2 (HEXIM P-TEFb complex subunit 2)
- HEY1 (hes related family bHLH transcription factor with YRPW motif 1)
- HEYL (hes related family bHLH transcription factor with YRPW motif like)
- ID2 (inhibitor of DNA binding 2)
- ID3 (inhibitor of DNA binding 3)
- ID4 (inhibitor of DNA binding 4)
- NFX1 (nuclear transcription factor, X-box binding 1)
- ZNF746 (zinc finger protein 746)

Genes annotated directly: involved in, ISS; IEA (13):
C1QBP, CXXC5, DMRT1, MED1, MEF2A, PAF1, PLK1, POU4F2, PPID, SARS1, SNW1, TCF21, ZBTB18

Genes annotated directly: involved in, ISS (23):
- AMOTL2 (angiomotin like 2)
- ATF4 (activating transcription factor 4)
- CAV1 (caveolin 1)
- CCND1 (cyclin D1)
- E2F7 (E2F transcription factor 7)
- E2F8 (E2F transcription factor 8)
- HMGA2 (high mobility group AT-hook 2)
- HMGB1 (high mobility group box 1)
- HSF1 (heat shock transcription factor 1)
- HSPA1A (heat shock protein family A (Hsp70) member 1A)
- IGF2 (insulin like growth factor 2)
- IMPACT (impact RWD domain protein)
- MEF2C (myocyte enhancer factor 2C)
- MSX2 (msh homeobox 2)
- NIF3L1 (NGG1 interacting factor 3 like 1)
- NUPR2 (nuclear protein 2, transcriptional regulator)
- PARP1 (poly(ADP-ribose) polymerase 1)
- PAX6 (paired box 6)
- PDE2A (phosphodiesterase 2A)
- SIRT7 (sirtuin 7)
- SMYD2 (SET and MYND domain containing 2)
- STRN3 (striatin 3)
- UHRF1 (ubiquitin like with PHD and ring finger domains 1)

Genes annotated directly: involved in, ISS; IBA (4):
FHL2, INSM1, KMT5A, USP2

Further genes annotated to more specific terms (4):
CC2D1A, SCAF4, SCAF8, ZNF451
